# protein K11-linked ubiquitination

Organism: Mus musculus
Source: Gene Ontology annotations
Aspect: biological process
Evidence codes: IBA biological aspect of ancestor; IEA electronic annotation; ISO sequence orthology; ISS sequence or structural similarity

A protein ubiquitination process in which ubiquitin monomers are attached to a protein, and then ubiquitin polymers are formed by linkages between lysine residues at position 11 of the ubiquitin monomers. K11-linked polyubiquitination targets the substrate protein for degradation. The anaphase-promoting complex promotes the degradation of mitotic regulators by assembling K11-linked polyubiquitin chains.

Genes annotated directly (9):
- Ube2d3 (ubiquitin-conjugating enzyme E2D 3): involved in, ISS; IBA; ISO
- Ube2d2b (ubiquitin-conjugating enzyme E2D 2B): involved in, IBA
- Ube2e2 (ubiquitin-conjugating enzyme E2E 2): involved in, IBA; IEA; ISO
- Akt1 (Akt serine/threonine kinase 1): acts upstream of or within, ISO
- Trim26 (tripartite motif-containing 26): involved in, IEA; ISO
- Ube2l3 (ubiquitin-conjugating enzyme E2L 3): involved in, ISS; IBA
- Ube2s (ubiquitin-conjugating enzyme E2S): acts upstream of or within, ISO | involved in, ISS; ISO
- Rnf115 (ring finger protein 115): involved in, IEA; ISO
- Ywhae (tyrosine 3-monooxygenase/tryptophan 5-monooxygenase activation protein, epsilon polypeptide): acts upstream of or within, ISO

Genes annotated directly: involved in, ISS; IEA; ISO (13):
- Ubr4 (ubiquitin protein ligase E3 component n-recognin 4)
- Asb11 (ankyrin repeat and SOCS box-containing 11)
- Anapc16 (anaphase promoting complex subunit 16)
- Cdc16 (CDC16 cell division cycle 16)
- Cdc27 (cell division cycle 27)
- Prkn (parkin RBR E3 ubiquitin protein ligase)
- Anapc7 (anaphase promoting complex subunit 7)
- Arel1 (apoptosis resistant E3 ubiquitin protein ligase 1)
- Ube2b (ubiquitin-conjugating enzyme E2B)
- Ube2c (ubiquitin-conjugating enzyme E2C)
- Ube2t (ubiquitin-conjugating enzyme E2T)
- Anapc10 (anaphase promoting complex subunit 10)
- Ube2h (ubiquitin-conjugating enzyme E2H)

Genes annotated directly: involved in, ISS; ISO (7):
- Anapc11 (anaphase promoting complex subunit 11)
- Anapc15 (anaphase promoting complex C subunit 15)
- Cdc23 (CDC23 cell division cycle 23)
- Rnf26 (ring finger protein 26)
- Rnf4 (ring finger protein 4)
- Ube2a (ubiquitin-conjugating enzyme E2A)
- Ube2w (ubiquitin-conjugating enzyme E2W (putative))

Genes annotated directly: involved in, ISS; IBA; IEA; ISO (7):
- Anapc4 (anaphase promoting complex subunit 4)
- Anapc1 (anaphase promoting complex subunit 1)
- Anapc5 (anaphase-promoting complex subunit 5)
- Ube2e3 (ubiquitin-conjugating enzyme E2E 3)
- Anapc13 (anaphase promoting complex subunit 13)
- Anapc2 (anaphase promoting complex subunit 2)
- Cdc26 (cell division cycle 26)

Genes annotated directly: involved in, ISO (5):
Rnf7, Rnf26rt, Ubr5, Cul5, Rnf7l

Identifier: GO:0070979
Parent terms: is a protein polyubiquitination
